Structure: PDB
Species: Caenorhabditis elegans
Database: WormBase anatomy annotations
Description: Neuron class of one motor neuron, process in dorsal cord, cell body in pre-anal ganglion.
Identifier: WBbt:0004385
Parent terms: is a motor neuron; is a preanal ganglion neuron

Genes expressed here (15):
- unc-17 (Vesicular acetylcholine transporter unc-17): WBPaper00049020 | enriched, WBPaper00065841
- exc-7 (RRM domain-containing protein): WBPaper00058767
- egl-5 (Homeobox protein egl-5): WBPaper00060123; WBPaper00062521 | enriched, WBPaper00065841
- unc-62 (Homeobox protein unc-62): WBPaper00060123 | enriched, WBPaper00061651; WBPaper00065841
- unc-55 (Nuclear hormone receptor unc-55): WBPaper00041941 | enriched, WBPaper00065841
- kal-1 (WAP-type 'four-disulfide core): WBPaper00004727; WBPaper00005138; WBPaper00005236
- cho-1 (High-affinity choline transporter 1): WBPaper00049020
- unc-9 (Innexin;Innexin unc-9): WBPaper00034741
- unc-3 (Transcription factor unc-3): WBPaper00049020 | enriched, WBPaper00061651; WBPaper00065841
- unc-8 (Degenerin unc-8): WBPaper00002646; WBPaper00060815 | enriched, WBPaper00061651; WBPaper00065841
- dbl-1 (Protein dbl-1): WBPaper00003401
- lin-41 (Protein lin-41): WBPaper00061922
- lin-29 (C2H2-type domain-containing protein;Zinc finger transcription factor lin-29): WBPaper00055982
- gnrr-6 (G-protein coupled receptors family 1 profile domain-containing protein): WBPaper00059841
- angl-1 (Endonuclease/exonuclease/phosphatase domain-containing protein): WBPaper00050558

Genes expressed here: WBPaper00060123 (16):
- ceh-21 (Homeobox protein ceh-21)
- ceh-100 (Homeobox domain-containing protein)
- ceh-44 (Homeobox protein cut-like ceh-44)
- ceh-74 (Homeobox domain-containing protein)
- ceh-39 (Homeobox protein ceh-39)
- ceh-89 (Homeodomain-only protein)
- ceh-18 (Homeobox protein ceh-18;POU domain protein)
- ceh-48 (One cut domain family member)
- ceh-88 (Homeobox domain-containing protein)
- ceh-20 (Homeobox protein ceh-20)
- zfh-2 (Zinc Finger and Homeobox;Zinc finger homeobox protein 4;Zinc finger protein)
- ceh-58 (Homeobox domain-containing protein)
- ceh-38 (Homeobox protein ceh-38;One cut domain family member)
- ceh-41 (Homeobox domain-containing protein)
- ceh-30 (Homeobox protein ceh-30)
- ceh-82 (Homeobox domain-containing protein)

Genes expressed here: enriched, WBPaper00061651 (148):
- ttbk-7 (Protein kinase domain-containing protein)
- F57B7.2 (SCP domain-containing protein)
- tag-180 (VWFA domain-containing protein)
- frm-1 (Moesin/ezrin/radixin homolog 1)
- mbk-2 (Dual specificity tyrosine-phosphorylation-regulated kinase mbk-2)
- lfor-1 (ncRNA)
- rho-1 (Ras-like GTP-binding protein rhoA)
- rbm-25 (PWI domain-containing protein;RRM domain-containing protein)
- glb-18 (Globin domain-containing protein)
- ND6 (NADH dehydrogenase subunit 6)
- ben-1 (Tubulin beta chain)
- R10E12.2 (uncharacterized protein)
- E02A10.3 (EF-hand domain-containing protein)
- rps-9 (Small ribosomal subunit protein uS4)
- egl-18 (Putative transcription factor egl-18)
- rrn-3.1 (26S ribosomal RNA)
- C54G4.5 (uncharacterized protein)
- Y66C5A.1 (Phage protein)
- W02C12.2 (CX3C2 protein;Proteolipid protein 2)
- T27E4.1 (C2 domain-containing protein)
- myrf-1 (Myelin regulatory factor homolog 1, N-terminal)
- AH9.6 (uncharacterized protein)
- aqp-7 (Aquaporin-9)
- rplp-0 (Large ribosomal subunit protein uL10)
- abts-1 (Anion exchange protein)
- F49F1.14 (Membrane protein UL56)
- Y116F11A.6 (CARD domain-containing protein)
- tba-1 (Tubulin alpha chain)
- C30E1.9 (ncRNA)
- ZC487.1 (ATP-grasp domain-containing protein)
- bug-1 (EGF-like domain-containing protein)
- wrt-6 (Warthog protein 6 N-product)
- hmg-11 (HMG)
- aak-1 (5'-AMP-activated protein kinase catalytic subunit alpha-1)
- T10B5.4 (N-acetyltransferase domain-containing protein;aralkylamine N-acetyltransferase)
- rpy-1 (43 kDa receptor-associated protein of the synapse homolog)
- sax-7 (Fibronectin type-III domain-containing protein;Neuroglian)
- F09B9.5 (SCP domain-containing protein)
- T01C1.4 (Ovule protein)
- Y17D7C.3 (pseudo)
- C01G5.25 (uncharacterized protein)
- unc-76 (MitMem_reg domain-containing protein;UNC-76)
- unc-69 (Short coiled-coil protein;Short coiled-coil protein homolog)
- pcm-1 (Protein-L-isoaspartate O-methyltransferase)
- pll-1 (Phosphoinositide phospholipase C)
- K10D6.4 (Maelstrom domain-containing protein)
- C44B11.6 (Ground-like domain-containing protein)
- F44E5.5 (Heat shock protein 70)
- rpl-41.2 (60S ribosomal protein L41)
- H11E01.3 (Serine-rich adhesin for platelets;Serine/arginine repetitive matrix protein 2)
- cmk-1 (Calcium/calmodulin-dependent protein kinase type 1)
- ric-3 (Resistance to inhibitors of cholinesterase protein 3)
- sto-4 (Stomatin-4)
- unc-44 (AO66 ankyrin;Ankyrin-2;Trans-sialidase;UNC-44;ZU5 domain-containing protein)
- F56F10.2 (F-box domain-containing protein)
- rpl-37.1 (Ribosomal protein L37)
- cal-2 (EF-hand domain-containing protein)
- eat-6 (Sodium/potassium-transporting ATPase subunit alpha)
- txt-13 (transcellular chaperone signaling (x)cross tissue)
- gcy-28 (Receptor-type guanylate cyclase gcy-28)
- rps-29 (Small ribosomal subunit protein uS14)
- F40F8.1 (UMP-CMP kinase;UMP-CMP kinase 2)
- clip-1 (CAP-Gly domain-containing linker protein 1 homolog)
- lntl-1 (LIN-24 (Twenty-four) Like)
- npr-4 (G-protein coupled receptors family 1 profile domain-containing protein)
- mig-22 (Chondroitin sulfate synthase mig-22)
- rpl-35 (Large ribosomal subunit protein uL29)
- pkn-1 (protein kinase C)
- pde-1 (Phosphodiesterase;putative 3',5'-cyclic phosphodiesterase pde-1)
- flp-5 (GAKFIRF-amide)
- spc-1 (Spectrin alpha chain)
- sto-2 (Stomatin-2)
- mex-3 (Growth-regulating factor;K Homology domain-containing protein)
- rpl-13 (Large ribosomal subunit protein eL13)
- F28E10.1 (BZIP_Maf domain-containing protein;Flocculation protein FLO11-like;IF rod domain-containing protein;Muscle M-line assembly protein unc-89;Titin;Titin-like;Transposase)
- hil-2 (Histone H1.2)
- mca-3 (Calcium-transporting ATPase)
- rpl-38 (Large ribosomal subunit protein eL38)
- F10G8.8 (PH domain-containing protein)
- unc-40 (Netrin receptor unc-40)
- ZC449.4 (Ac108)
- unc-53 (Adapter protein unc-53;Calponin-homology (CH) domain-containing protein)
- F47G4.4 (WD_REPEATS_REGION domain-containing protein)
- far-1 (Fatty-acid and retinol-binding protein 1)
- unc-54 (Myosin-4)
- lep-5 (ncRNA)
- rps-28 (Small ribosomal subunit protein eS28)
- nkcc-1 (Solute carrier family 12 member 1;Solute carrier family 12 member 9)
- DH11.5 (C2 domain-containing protein)
- ftt-2 (14-3-3 domain-containing protein;14-3-3-like protein 2)
- cah-6 (Carbonic anhydrase)
- ptp-3 (Tyrosine-protein phosphatase Lar-like;protein-tyrosine-phosphatase)
- rpl-24 (Large ribosomal subunit protein eL24)
- fhod-1 (FH1/FH2 domain-containing protein 3;FH1/FH2 domain-containing protein 3-like;Formin HOmology Domain)
- par-1 (Serine/threonine-protein kinase par-1)
- lfi-1 (Rootletin-like coiled-coil domain-containing protein)
- gta-1 (putative 4-aminobutyrate aminotransferase, mitochondrial)
- dmsr-3 (G-protein coupled receptors family 1 profile domain-containing protein)
- rpl-18A (Large ribosomal subunit protein eL20)
- frpr-17 (G-protein coupled receptors family 1 profile domain-containing protein)
- dmsr-8 (G-protein coupled receptors family 1 profile domain-containing protein)
- cls-3 (Protein CLASP-3)
- F07H5.3 (pseudo)
- unc-115 (Actin-binding lim zn-finger protein limatin involved in axon guidance)
- ins-10 (INSulin related)
- rrn-1.1 (18S ribosomal RNA)
- rig-3 (Neuronal immunoglobulin domain-containing protein rig-3)
- rpl-27A (Large ribosomal subunit protein uL15)
- rpl-39 (Large ribosomal subunit protein eL39)
- H01G02.3 (Activin_recp domain-containing protein)
- unc-70 (Spectrin beta chain)
- T01G1.2 (uncharacterized protein)
- dyf-18 (Protein kinase domain-containing protein)
- tbc-7 (Rab-GAP TBC domain-containing protein;TLDc domain-containing protein)
- tns-1 (Tensin homolog)
- din-1 (Daf-12-interacting protein 1)
- ZK652.8 (uncharacterized protein)
- hmr-1 (Cadherin-related hmr-1)
- unc-1 (Band 7 domain-containing protein;Protein unc-1)
- F44E5.4 (Heat shock protein 70)
- cal-8 (EF-hand domain-containing protein)
- gon-1 (A disintegrin and metalloproteinase with thrombospondin motifs gon-1;Peptidase M12B domain-containing protein)
- glb-32 (Globin domain-containing protein)
- egl-36 (Potassium voltage-gated channel protein egl-36)
- rrn-2.1 (5.8S ribosomal RNA)
- rps-27 (Small ribosomal subunit protein eS27)
- C46F11.6 (Ubiquitin-like protein)
- spi-4 (TIL domain-containing protein)
- apm-3 (MHD domain-containing protein)
- exp-2 (BTB domain-containing protein)
- Y51H7BR.4 (MARVEL domain-containing protein;uncharacterized protein)
- rpl-36 (Large ribosomal subunit protein eL36)
- syd-9 (Zinc finger protein syd-9)
- klp-4 (Kinesin motor domain-containing protein)
- snt-5 (C2 domain-containing protein)
- mcp-1 (GDP-D-glucose phosphorylase 1)
- lec-3 (32 kDa beta-galactoside-binding lectin lec-3;Galectin;gaLECtin)
- T05C1.2 (Protease III)
- rps-25 (Small ribosomal subunit protein eS25)
- chdp-1 (Calponin homology domain-containing protein)
- T20B3.14 (Neuropeptide-Like Protein)
- F52G3.1 (BAT2 N-terminal domain-containing protein)
- ZK353.10 (Cell division protein FtsL)
- msa-1 (uncharacterized protein)
- egl-45 (Eukaryotic translation initiation factor 3 subunit A)
- pqn-87 (MATH domain-containing protein)
- R107.5 (uncharacterized protein)
- T28D9.1 (uncharacterized protein)

Genes expressed here: enriched, WBPaper00061651; WBPaper00065841 (38):
C56G2.4, cpna-5, K09F6.9, twk-43, sad-1, nlr-1, oig-5, F47D12.3, K09F6.10, F15G9.6, nssp-78, twk-13, cle-1, F46C5.2, ZK757.2, odr-2, nlp-9, nlp-11, gopc-1, glb-15, K07C11.7, sem-4, clc-3, T19C4.5, lgc-39,
unc-80, hecw-1, D2007.2, syg-1, B0198.3, twk-17, zzz-1, mab-9, tsp-7, twk-30, unc-5, sng-1, ZK1067.4

Genes expressed here: enriched, WBPaper00065841 (156):
mec-9, K03H6.5, crb-3, F54E4.4, T28D6.4, tag-4, Y53F4B.12, Y119C1B.3, EGAP4.1, tbc-19, lgc-37, npr-30, twk-7, C10A4.3, F26E4.3, acr-19, F22F1.2, flp-18, dop-1, C05B5.4, F08D12.12, R07D5.2, bar-1, R10E11.5, C50E3.6,
npr-7, npr-2, C24H12.2, epac-1, C08G9.1, mig-13, frpr-16, slc-36.2, agr-1, gab-1, C26D10.6, acc-4, lron-14, mig-1, inx-1, F54F12.2, F09F9.5, F13E9.11, twk-49, F21A9.1, unc-129, Y92H12BL.4, C15F1.2, tmc-2, lgc-31,
dop-2, pxn-1, ccb-2, cutl-19, tiam-1, let-756, fmil-1, sulp-2, unc-77, egl-23, F11C1.4, anp-1, eff-1, gbb-1, acs-2, ncx-4, dop-3, talp-3, tlp-1, ctbp-1, asp-9, nlp-21, W05E10.5, linc-165, nlp-7,
twk-39, C54G7.1, lin-17, F08F3.1, ZK622.5, rrc-1, acr-18, acr-9, sto-6, ZK742.6, F29B9.12, F38G1.3, F46C5.4, tmc-1, del-1, ZC155.2, Y105E8A.1, H43I07.4, ZK673.11, acr-15, B0024.3, twk-40, ace-3, nrx-1, C50D2.6,
K09E4.4, glb-22, M03E7.1, lin-39, syg-2, F53F8.6, igcm-1, acr-14, elt-1, lip-1, K02G10.5, acc-1, F21A9.2, K01A11.1, C13A2.12, npr-19, ZK673.5, unc-4, nep-26, madd-4, K09F6.15, hot-8, srlf-17, gar-3, W10C4.1,
ztf-26, lgc-4, lgc-33, nssp-20, gtnt-48, ZK930.7, gbb-2, lgc-42, dyc-1, F38B6.6, zag-1, B0563.18, mab-5, exp-1, twk-48, abts-3, T05F1.8, zig-10, hot-6, gar-2, rhgf-1, T05E11.7, glb-7, F08G5.19, pax-2,
F31F7.2, M7.12, nlp-15, mihp-1, F55C12.4, Y34B4A.10
